microRNA set: tight junction (GO:0070160)
Species: Mus musculus
Database: miEAA, GO Annotations indirect mature

microRNAs (51):
mmu-miR-690, mmu-miR-190a-5p, mmu-miR-223-3p, mmu-miR-17-5p, mmu-miR-186-5p, mmu-miR-216b-5p, mmu-miR-181a-5p, mmu-miR-3070-3p, mmu-miR-5135, mmu-miR-185-5p, mmu-miR-466d-5p, mmu-miR-30e-5p, mmu-miR-377-3p, mmu-miR-222-3p, mmu-miR-694, mmu-miR-19b-3p, mmu-miR-450b-5p, mmu-miR-155-5p, mmu-miR-342-3p, mmu-let-7b-5p, mmu-miR-330-5p, mmu-miR-326-3p, mmu-miR-434-3p, mmu-miR-200a-3p, mmu-miR-466l-5p,
mmu-miR-34a-5p, mmu-miR-425-5p, mmu-miR-10a-5p, mmu-miR-339-5p, mmu-miR-1a-3p, mmu-miR-362-5p, mmu-miR-541-5p, mmu-miR-324-3p, mmu-miR-124-3p, mmu-miR-680, mmu-miR-203-5p, mmu-miR-206-3p, mmu-miR-7b-5p, mmu-miR-345-3p, mmu-miR-706, mmu-miR-34b-5p, mmu-miR-10b-5p, mmu-miR-466k, mmu-miR-1264-3p, mmu-miR-466i-5p, mmu-miR-758-3p, mmu-miR-5101, mmu-miR-3070-2-3p, mmu-miR-9-5p, mmu-miR-139-5p,
mmu-miR-129-5p
